GO term: negative regulation of RNA export from nucleus
Species: Sus scrofa
Database: Gene Ontology annotations
Description: Any process that stops, prevents, or reduces the frequency, rate or extent of the directed movement of RNA from the nucleus into the cytoplasm.
Identifier: GO:0046832
Synonyms: down regulation of RNA export from nucleus; down-regulation of RNA export from nucleus; downregulation of RNA export from nucleus; negative regulation of RNA export from cell nucleus; negative regulation of RNA export out of nucleus; negative regulation of RNA transport from nucleus to cytoplasm
Parent terms: is a negative regulation of nucleobase-containing compound transport; is a negative regulation of nucleocytoplasmic transport; is a regulation of RNA export from nucleus
Regulates: negatively regulates RNA export from nucleus
Aspect: biological process
Evidence codes: IEA electronic annotation

Genes annotated directly (2):
- DDX39A (DExD-box helicase 39A): involved in, IEA
- NUP153 (nucleoporin 153): involved in, IEA
